microRNA family: miR-1002-5p
Species: Drosophila melanogaster
Database: TargetScan Fly 7.2
Method: predicted from conserved seed matches in 3' UTRs; 8mer sites are usually the strongest, then 7mer-m8 and 7mer-A1

Predicted targets whose best site is 7mer-a1 (261):
Ac13E, AGO1, alpha-Man-Ib, AP-1gamma, Arglu1, Atat, ATP8B, BicD, bma, bru2, bru3, Bruce, Btk, btsz, Ca-alpha1T, CalpB, Camta, CanA-14F, cathD, CCHa1, Ccm3, CG10359, CG1103, CG11309, CG11357,
CG11811, CG12164, CG12605, CG1275, CG12769, CG12851, CG12912, CG13097, CG13300, CG13362, CG13739, CG13928, CG13954, CG14015, CG14439, CG14657, CG14995, CG15431, CG17746, CG1812, CG18766, CG1943, CG2017, CG2938, CG30187,
CG31109, CG31635, CG32100, CG32195, CG32428, CG32813, CG3285, CG34112, CG42354, CG4239, CG42542, CG43078, CG43783, CG4455, CG4615, CG46321, CG46385, CG4822, CG4853, CG5902, CG7369, CG7497, CG7536, CG7611, CG7702,
CG7903, CG8034, CG8539, CG8944, CG9257, CG9399, CG9717, CG9784, cher, cic, comm2, Con, Crag, CrebA, ctp, Ctr1B, cue, cyst, daw, Df31, Dfd, Dg, Dgkepsilon, dnc, Doa,
Dop1R1, dpy, drl, Dscam1, Dsp1, Dyb, E(Pc), Eaat1, ec, Evi5, Fas2, fdl, Fnta, foi, fru, fs(1)h, ftz-f1, fusl, fz4, GABA-B-R1, GATAd, GCS1, GluClalpha, gol, Gprk2,
gprs, ham, Hel25E, hfw, hh, Hip14, hlk, Hnf4, how, Hr3, Hs2st, Hsepi, Hsp67Ba, hth, hts, htt, ihog, ImpL2, Indy, Kat60, Khc-73, kis, l(2)k01209, l(3)neo38, Ldsdh1,
Letm1, lig, Liprin-alpha, LPCAT, mam, mdu, mew, MFS3, Mid1, Mlc-c, mmy, morgue, Mrp5, Mrtf, msi, mthl5, MtnD, Myc, Myd88, Myo31DF, mys, nAChRalpha6, Nadk1a, Naprt, ND-SGDH,
Ndfip, nerfin-1, NetB, neur, Notum, numb, ome, opa, orb2, osa, Pal2, pall, Papst2, para, Patj, peb, Pgant2, PGAP2, ph-p, PheRS-m, Phs, pnut, PolG1, por, POSH,
Ptp10D, Pvf2, rdgA, rdog, Rfk, Rgk3, Rich, rictor, robo1, robo2, rogdi, Rok, roq, rtet, S1P, Samuel, SCCRO3, Scr, sd, sdt, Sema2a, side-IV, sigmar, skd, slbo,
Slik, slow, slp2, sls, sm, smo, Spn, SppL, stol, Su(Tpl), Su(z)12, superdeath, Syn1, Syx1A, Task6, Teh2, ThrRS, ths, Tnpo, Tsp42Eg, Tsp66E, Ttd14, tum, unc-45, Upf2,
Usp2, Vajk1, VhaAC45, wech, wun2, Ypel, yrt, ytr, zfh1, zip, Zip48C

Predicted targets whose best site is 7mer-m8 (52):
Abd-B, Ac78C, agt, aqz, Atg10, bon, Calx, CanB2, CARPB, caup, CG10353, CG10492, CG11279, CG12831, CG13127, CG14615, CG2841, CG31122, CG3198, CG34219, CG43449, CG4610, CG4612, CG5478, CG6650,
CG9135, cmet, dcma, ed, ERR, fne, Hecw, IFT57, jim, MRP, mts, NaCP60E, Nup35, Pde9, Pex11c, Pka-C1, Pvr, ru, shot, slf, Tre1, Trf4-1, Ubr1, Ubx, Ugt36A1,
Vang, wus

Predicted targets whose best site is 8mer (60):
msn, CG33181, meso18E, fliI, Rh50, SdhA, CG17816, Fit1, Mrp4, CG45092, CG4768, vn, Art4, alt, Hs3st-A, cv-2, fus, CG1486, PpD3, cpo, larp, tth, TM4SF, smal, CG3631,
Elp3, wgn, CG30419, CG8500, ArfGAP1, svp, rin, igl, cos, fra, Crtc, CG42841, LanB1, zf30C, Pfrx, Coq6, Nasp, e(y)3, NimC2, Mical, Unr, Cam, wdp, Ace, ITP,
CAH3, Abp1, CG31342, DnaJ-60, brp, PolI, CG12531, CG12576, Tpst, Timp
